Organism: Candida tropicalis MYA-3404
Source: Gene Ontology annotations
Aspect: molecular function
Evidence codes: IEA electronic annotation

Genes annotated directly (1):
- TIP41 (Tip41p): enables, IEA

GO term: protein phosphatase activator activity
Binds to and increases the activity of a protein phosphatase.
Identifier: GO:0072542
Parent terms: is a phosphatase activator activity; is a protein phosphatase regulator activity
